Organism: Rattus norvegicus
Source: Alliance of Genome Resources disease annotations
Evidence codes: IEA electronic annotation

Associated genes (1):
- Gtpbp3 (GTP binding protein 3): implicated via orthology, IEA based on GTPBP3 (Hsa)

Disease: combined oxidative phosphorylation deficiency 23
A combined oxidative phosphorylation deficiency characterized by early childhood onset of hypertrophic cardiomyopathy and/or neurologic symptoms, including hypotonia and delayed psychomotor development that has material basis in homozygous or compound heterozygous mutation in the GTPBP3 gene on chromosome 19p13.11.
Identifier: DOID:0111500
Synonyms: COMBINED OXIDATIVE PHOSPHORYLATION DEFECT TYPE 23; COXPD23; GTPBP3-related condition; GTPBP3-RELATED DISORDERS
Parent terms: is a autosomal recessive disease; is a combined oxidative phosphorylation deficiency
